# SPTLC2

Organism: Homo sapiens
Source: miEAA, NPInter mature

microRNAs (24):
hsa-miR-106a-3p, hsa-miR-106b-3p, hsa-miR-17-3p, hsa-miR-20a-3p, hsa-miR-20b-3p, hsa-miR-2116-3p, hsa-miR-302a-3p, hsa-miR-302b-3p, hsa-miR-302c-3p, hsa-miR-302d-3p, hsa-miR-302e, hsa-miR-3148, hsa-miR-372-3p, hsa-miR-373-3p, hsa-miR-502-3p, hsa-miR-519d-3p, hsa-miR-520a-3p, hsa-miR-520b-3p, hsa-miR-520c-3p, hsa-miR-520d-3p, hsa-miR-520e-3p, hsa-miR-526b-3p, hsa-miR-9-3p, hsa-miR-93-3p
